Organism: Xenopus tropicalis
Source: Gene Ontology annotations
Aspect: biological process
Evidence codes: IEA electronic annotation; ISS sequence or structural similarity

Genes annotated directly (2):
- ccno (cyclin O): acts upstream of or within, IEA
- mcidas: acts upstream of or within, ISS

Further genes annotated to more specific terms (3):
- plk4 (polo like kinase 4)
- cep63 (centrosomal protein 63kDa)
- deup1 (deuterosome assembly protein 1)

GO term: multi-ciliated epithelial cell differentiation
The process in which a relatively unspecialized cell acquires the specialized features of a multi-ciliated epithelial cell.
Identifier: GO:1903251
Parent terms: is a columnar/cuboidal epithelial cell differentiation
Child terms with annotated genes: de novo centriole assembly involved in multi-ciliated epithelial cell differentiation (3)
